DisGeNET Gene-Disease Associations
Organism: Homo sapiens
Source: Harmonizome
Gene-disease associations sourced from curated repositories, GWAS catalogues, animal models and the scientific literature

DICER1 (Cerebral Sarcoma)
MBD2, MDM2, POU5F1, TP53 (Poorly Differentiated Neuroblastoma)
TRPV4 (Childhood-Onset Short-Trunk Short Stature; A type of disproportionate short stature characterized by a short trunk but a average-sized limbs with onset in childhood. (Human Phenotype Ontology, HP_0008922))
HNRNPK (Au-Kline Syndrome)
BMPR2 (Secondary Pulmonary Arterial Hypertension)
NR4A3, PLAT (Non-Venereal Endemic Syphilis)
AQP6, GJA1, GJB2, GJB6, KIF22 (Keratitis-Ichthyosis-Deafness Syndrome)
DHFR, EGFR (Metastatic Lung Non-Squamous Non-Small Cell Carcinoma)
BGN, GPI, PGPEP1 (Digestive System Non-Hodgkin Lymphoma)
SCN1A (Sudden Unexplained Death In Childhood)
HGF, P2RY12 (Non-Allergic Rhinitis)
IGF1, IL18, LPIN1, RETN, TNF, ZMPSTE24 (Hiv Lipodystrophy)
PTH (Brown Tumor Of Hyperparathyroidism)
FOLH1 (Vertebral Lesion)
HFE (High-Oxygen-Affinity Hemoglobin)
ANTXR2, CD55, CD59 (Complement Hyperactivation, Angiopathic Thrombosis, And Protein-Losing Enteropathy)
REN (High-Renin Essential Hypertension)
BAG3, MYH7, RYR1 (Axial Myopathy)
BMI1, CDKN2A, COMMD3-BMI1 (Cervical Polyp)
PAX3, RPS14 (Autosomal Dominant Contiguous Gene Syndrome)
ABCG5, ABCG8, APOB, LDLR, LDLRAP1, PCSK9 (Cerebral Artery Atherosclerosis)
DSG4, KRT80, KRT81, KRT83, KRT86 (Monilethrix; OMIM mapping confirmed by DO. [SN]. (Human Disease Ontology, DOID_0050472))
CSF1R, NOS1, NOS2, TNFRSF8 (Cutaneous/Peripheral T-Cell Lymphoma)
AGT, FBN1 (Multi Vessel Coronary Artery Disease)
PLA2G7 (Platelet-Activating Factor Acetylhydrolase Deficiency)
MYH11 (Cystic Medial Necrosis; A disorder of large arteries, in particular the aorta, characterized by an accumulation of basophilic ground substance in the media with cyst-like lesions associated with degenerative changes of collagen, elastin and the vascular smooth muscle cells. (Human Phenotype Ontology, HP_0012180))
FGFR1, IDH2, PIK3CA (Rosette-Forming Glioneuronal Neoplasm)
MGMT, SMUG1 (Recurrent Childhood Anaplastic Astrocytoma)
FLG (Occupational Irritant Contact Dermatitis)
ADIPOQ, WDHD1 (Peripheral Arterial Calcification)
